inner labial sensillum
Caenorhabditis elegans, Alliance of Genome Resources curated wild-type expression

sensory organ of the inner labial.

Identifier: WBbt:0005116
Parent terms: is a labial sensillum
Child terms with annotated genes: inner labial neuron (174); IL sensillum ventral right (109); IL sensillum ventral left (108); IL sensillum right (110); IL sensillum left (113); IL sensillum dorsal right (107); IL sensillum dorsal left (107)

Genes expressed here (3):
- daf-1 (Cell surface receptor daf-1): (Nematoda Life Stage, in situ reporter) PMID:10887089
- pros-1 (Homeobox protein prospero homolog 1): (Nematoda Life Stage, in situ reporter) PMID:27068465
- nid-1 (Nidogen): (Nematoda Life Stage, RNA in situ) PMID:10753123

Further genes annotated to more specific terms (186):
nphp-1, kal-1, daf-38, ace-2, cfi-1, ceh-39, rab-28, mksr-2, ccpp-1, ins-8, ceh-18, ceh-48, ceh-82, gsp-4, ttll-11, dop-6, nfya-1, trpa-1, dylt-2, unc-86, smp-2, mir-124, inx-8, dyrb-1, lev-8,
mks-6, tub-1, cho-1, ceh-44, kap-1, des-2, daf-25, ceh-100, sox-2, ins-7, npr-1, ceh-38, snf-3, pnc-1, klp-6, F59G1.4, acc-2, ins-2, npr-5, ins-3, dyf-6, dyf-13, deg-1, R05G6.10, inx-13,
unc-39, dma-1, nubp-1, lgc-53, nhr-67, ins-23, unc-103, mks-1, ref-2, lst-1, ace-3, dpy-14, top-1, clhm-1, srr-7, nlp-11, lag-2, osm-3, arl-13, clc-6, ddn-1, flp-3, asic-2, ceh-21, poml-1,
ceh-43, egl-4, unc-17, mks-3, osm-5, srab-12, tcl-2, ins-5, wrt-6, tmem-17, inx-18, arrd-4, sin-3, ncr-1, exc-7, nssp-59, dyf-1, dpy-31, lgc-55, lin-29, djr-1.2, lys-1, aqp-6, dyf-5, unc-5,
sru-12, odr-2, dyf-11, che-13, madd-4, nphp-4, lgc-38, bbs-5, itx-1, flp-32, trp-4, ins-6, mapk-15, bbs-8, arl-6, kpc-1, sng-1, goa-1, nphp-2, osm-12, enpp-1, cha-1, mec-6, unc-9, ceh-41,
hyls-1, egl-2, gcy-19, npr-10, elp-1, daf-9, nmgp-1, dyf-18, tmem-231, daf-37, daf-19, inx-5, ptr-10, ceh-58, eat-20, eat-4, lin-41, F47G4.5, spg-20, egl-43, ceh-30, bbs-2, pkc-2, srh-71, ets-4,
jbts-14, agr-1, bbs-1, nhr-22, ceh-74, inx-12, efn-2, zfh-2, ifta-1, klp-11, tba-6, nlp-6, che-2, ins-11, osm-9, dyf-3, osm-6, cil-7, ceh-32, ins-22, unc-8, ast-1, vps-35, igcm-1, ins-4,
unc-7, oig-1, ddn-2, nas-13, srg-5, dop-3, C33A12.4, ace-4, ceh-88, nfyb-1, deg-3
